Rare isolated myopia
Homo sapiens, Orphanet rare diseases and associated genes

Rare isolated myopia is a rare, genetic, refraction anomaly disorder characterized by non-syndromic severe myopia, which may be associated with cataract and vitreoretinal degeneration (retinal detachment) that may lead to blindness.

Identifier: ORPHA:98619
Parent terms: is a Rare refraction anomaly

Associated genes (4):
- P3H2 (prolyl 3-hydroxylase 2): disease-causing germline mutation(s), PMID:21885030
- SCO2 (synthesis of cytochrome C oxidase 2): disease-causing germline mutation(s), PMID:23643385
- LRPAP1 (LDL receptor related protein associated protein 1): disease-causing germline mutation(s) (loss of function), PMID:23830514
- SLC39A5 (solute carrier family 39 member 5): disease-causing germline mutation(s), PMID:24891338
